Relations of Homo sapiens FCGRT in curated interaction databases, through Pathway Commons

FCGRT interacts with A4GALT (BioGRID) [PMID 26186194]; ABCD4 (BioGRID) [PMID 33961781]; ALB (IntAct/DIP/BioGRID/HPRD) [PMID 12566415, 18272495]; ANTXR1 (IntAct/BioGRID) [PMID 28514442, 33961781]; APLP2 (IntAct/BioGRID) [PMID 28514442, 33961781]; ATG16L1 (BioGRID) [PMID 20639872]; ATP1B4 (IntAct/BioGRID) [PMID 26186194, 28514442]; B2M (BIND/IntAct/DIP/BioGRID) [PMID 10933786, 28514442, 31289263, 33961781]; B4GALT5 (IntAct/BioGRID) [PMID 28514442, 33961781]; BAX (BioGRID) [PMID 31536960]; BTF3L4 (BioGRID) [PMID 33961781]; C3orf52 (IntAct/BioGRID) [PMID 28514442, 33961781]; CBX5 (BioGRID) [PMID 33961781]; CCDC43 (BioGRID) [PMID 33961781]; CD1B (IntAct/BioGRID) [PMID 26186194, 28514442, 33961781]; CD1E (IntAct/BioGRID) [PMID 28514442, 33961781]; CDC123 (BioGRID) [PMID 33961781]; CHMP1A (BioGRID) [PMID 33961781]; CITED1 (BioGRID) [PMID 33961781]; CLDN19 (IntAct/BioGRID) [PMID 32296183]; CLU (BioGRID) [PMID 33961781]; CMSS1 (BioGRID) [PMID 33961781]; CNTN1 (BioGRID) [PMID 33961781]; COG6 (IntAct/BioGRID) [PMID 28514442, 33961781]; DERL1 (BioGRID) [PMID 31289263].
FCGRT interacts with DSC3 (BioGRID) [PMID 33961781]; DUSP9 (IntAct/BioGRID) [PMID 28514442, 33961781]; DYNC2H1 (IntAct/BioGRID) [PMID 28514442, 33961781]; ELP4 (BioGRID) [PMID 33961781]; EXOC6B (BioGRID) [PMID 33961781]; EXOC7 (IntAct/BioGRID) [PMID 28514442, 33961781]; FAM3C (IntAct/BioGRID) [PMID 32296183]; FGFR1 (IntAct/BioGRID) [PMID 28514442, 33961781]; FGFR2 (IntAct/BioGRID) [PMID 28514442, 33961781]; FGFR4 (IntAct/BioGRID) [PMID 28514442, 33961781]; FIRRM (IntAct/BioGRID) [PMID 28514442, 33961781]; FRAT2 (BioGRID) [PMID 33961781]; FURIN (IntAct/BioGRID) [PMID 28514442, 33961781]; GAL (IntAct/BioGRID) [PMID 28514442, 33961781]; GFRA3 (BioGRID) [PMID 33961781]; GOLIM4 (IntAct/BioGRID) [PMID 28514442, 33961781]; GORASP1 (BioGRID) [PMID 33961781]; GTF2E1 (BioGRID) [PMID 33961781]; HBA1 (IntAct/BioGRID) [PMID 28514442, 33961781]; HBA2 (IntAct/BioGRID) [PMID 28514442, 33961781]; HES4 (BioGRID) [PMID 33961781]; HFE (BioGRID) [PMID 33961781]; HGFAC (IntAct/BioGRID) [PMID 28514442, 33961781]; HLA-A (IntAct) [PMID 28514442]; HLA-B (BioGRID) [PMID 26186194].
FCGRT interacts with HLA-E (IntAct/BioGRID) [PMID 26186194, 28514442]; IQCB1 (IntAct/BioGRID) [PMID 28514442, 33961781]; ITM2B (IntAct/BioGRID) [PMID 28514442, 33961781]; KIF14 (IntAct/BioGRID) [PMID 28514442, 33961781]; KIFBP (BioGRID) [PMID 33961781]; KLF5 (BioGRID) [PMID 33961781]; KLRC1 (BioGRID) [PMID 33961781]; LARP7 (BioGRID) [PMID 33961781]; LDLR (IntAct/BioGRID) [PMID 28514442, 33961781]; LRP4 (IntAct/BioGRID) [PMID 28514442, 33961781]; LRP5 (IntAct/BioGRID) [PMID 28514442, 33961781]; LRP6 (IntAct/BioGRID) [PMID 28514442]; MESD (BioGRID) [PMID 33961781]; METTL18 (BioGRID) [PMID 33961781]; MPZL1 (IntAct/BioGRID) [PMID 28514442, 33961781]; MTDH (BioGRID) [PMID 22199357]; NAA50 (BioGRID) [PMID 33961781]; NCAPD2 (IntAct/BioGRID) [PMID 28514442]; NINJ2 (IntAct/BioGRID) [PMID 32296183]; NUP133 (BioGRID) [PMID 33961781]; PBK (BioGRID) [PMID 33961781]; PCDH1 (BioGRID) [PMID 33961781]; PCDH10 (IntAct/BioGRID) [PMID 28514442, 33961781]; PCDH17 (BioGRID) [PMID 33961781]; PCDH7 (IntAct/BioGRID) [PMID 28514442].
FCGRT interacts with PCDHGA11 (IntAct/BioGRID) [PMID 28514442, 33961781]; PDSS1 (IntAct/BioGRID) [PMID 28514442, 33961781]; PMP22 (IntAct/BioGRID) [PMID 32296183]; PODXL2 (IntAct/BioGRID) [PMID 28514442, 33961781]; PRTG (IntAct/BioGRID) [PMID 28514442, 33961781]; PTPRF (BioGRID) [PMID 33961781]; PTPRS (IntAct/BioGRID) [PMID 28514442, 33961781]; QRSL1 (BioGRID) [PMID 33961781]; RAB11A (BioGRID) [PMID 34079125]; RAB4A (BioGRID) [PMID 34079125]; RTN4R (IntAct/BioGRID) [PMID 28514442]; RWDD4 (BioGRID) [PMID 33961781]; SBDS (BioGRID) [PMID 33961781]; SCGB1D1 (IntAct/BioGRID) [PMID 28514442]; SERPINC1 (IntAct/BioGRID) [PMID 28514442, 33961781]; SEZ6L2 (BioGRID) [PMID 33961781]; SGCE (IntAct/BioGRID) [PMID 28514442, 33961781]; SH3GLB1 (IntAct/BioGRID) [PMID 28514442, 33961781]; SLC39A1 (IntAct/BioGRID) [PMID 28514442]; SNX3 (IntAct/BioGRID) [PMID 28514442]; SRP19 (BioGRID) [PMID 33961781]; STK36 (BioGRID) [PMID 33961781]; SURF2 (BioGRID) [PMID 33961781]; THBS1 (IntAct/BioGRID) [PMID 28514442, 33961781]; TIMELESS (IntAct/BioGRID) [PMID 28514442, 33961781].
FCGRT interacts with TMEM129 (BioGRID) [PMID 31289263]; TMEM30B (IntAct/BioGRID) [PMID 28514442]; TNFSF9 (IntAct/BioGRID) [PMID 28514442, 33961781]; TNPO2 (IntAct/BioGRID) [PMID 28514442, 33961781]; TNPO3 (IntAct/BioGRID) [PMID 28514442, 33961781]; TUT1 (BioGRID) [PMID 33961781]; TXNL4B (BioGRID) [PMID 33961781]; UBLCP1 (BioGRID) [PMID 33961781]; ULBP2 (IntAct/BioGRID) [PMID 28514442]; ULBP3 (IntAct/BioGRID) [PMID 28514442, 33961781]; UPK2 (IntAct/BioGRID) [PMID 32296183]; USP48 (BioGRID) [PMID 36607699]; UTP25 (BioGRID) [PMID 33961781]; WBP4 (BioGRID) [PMID 33961781]; XPO6 (IntAct/BioGRID) [PMID 28514442, 33961781].